Organism: Danio rerio
Source: Gene Ontology annotations
Aspect: biological process
Evidence codes: IEA electronic annotation

Genes annotated directly (3):
- pde4a (phosphodiesterase 4A, cAMP-specific): involved in, IEA
- pde4bb (phosphodiesterase 4B, cAMP-specific b): involved in, IEA
- pde8b (phosphodiesterase 8B): involved in, IEA

GO term: cAMP catabolic process
The chemical reactions and pathways resulting in the breakdown of the nucleotide cAMP (cyclic AMP, adenosine 3',5'-cyclophosphate).
Identifier: GO:0006198
Synonyms: 3',5' cAMP catabolic process; 3',5' cAMP catabolism; 3',5'-cAMP catabolic process; 3',5'-cAMP catabolism; adenosine 3',5'-cyclophosphate catabolic process; adenosine 3',5'-cyclophosphate catabolism
Parent terms: is a purine ribonucleotide catabolic process; is a cyclic nucleotide catabolic process; is a cAMP metabolic process
